# extraction of mislocalized protein from mitochondrial outer membrane

Organism: Aspergillus nidulans FGSC A4
Source: Gene Ontology annotations
Aspect: biological process
Evidence codes: IBA biological aspect of ancestor; IEA electronic annotation

The removal of a mislocalized protein from the mitochondrial outer membrane.

Genes annotated directly (1):
- ANIA_07047 (protein-degrading AAA family ATPase MSP1): involved in, IBA; IEA

Identifier: GO:0140570
Synonyms: extraction of mislocalized protein from outer mitochondrion membrane
Parent terms: is a extraction of mislocalized protein from membrane
